# 6-phosphogluconolactonase activity

Organism: Candidozyma auris
Source: Gene Ontology annotations
Aspect: molecular function
Evidence codes: IEA electronic annotation

Catalysis of the reaction: 6-O-phosphono-D-glucono-1,5-lactone + H2O = 6-phospho-D-gluconate + H+.

Genes annotated directly (3):
- B9J08_003809: enables, IEA
- CJI97_003881: enables, IEA
- CJI97_005218: enables, IEA

Identifier: GO:0017057
Parent terms: is a carboxylic ester hydrolase activity
